Relations of Homo sapiens AP3S1 in MSigDB transcription factor motif sets, through Pathway Commons

AP3S1 has its expression controlled by AHR; EGR1; EGR2; EGR3; EGR4; GATA1; HOXA9; MAZ; MEIS1; NF1; PAX4; RREB1; SP1; TAL1; TCF3.